Organism: Homo sapiens
Source: Comparative Toxicogenomics Database

Marker or mechanism genes (16):
- BPY2 (basic charge Y-linked 2): OMIM 415000
- CDY1 (chromodomain Y-linked 1): OMIM 415000
- CDY2A (chromodomain Y-linked 2A): OMIM 415000
- DAZ1 (deleted in azoospermia 1): OMIM 415000
- DAZ2 (deleted in azoospermia 2): OMIM 415000
- DAZ3 (deleted in azoospermia 3): OMIM 415000
- DDX3Y (DEAD-box helicase 3 Y-linked): OMIM 415000
- HSFY1 (heat shock transcription factor Y-linked 1): OMIM 415000
- KDM5D (lysine demethylase 5D): OMIM 415000
- PRY (PTPN13 like Y-linked): OMIM 415000
- PRY2 (PTPN13 like Y-linked 2): OMIM 415000
- RBMY1A1 (RNA binding motif protein Y-linked family 1 member A1): OMIM 415000
- RPS4Y2 (ribosomal protein S4 Y-linked 2): OMIM 415000
- USP9Y (ubiquitin specific peptidase 9 Y-linked): OMIM 415000
- VCY (variable charge Y-linked): OMIM 415000
- XKRY (XK related, Y-linked (pseudogene)): OMIM 415000

Disease: Spermatogenic Failure, Nonobstructive, Y-Linked
Identifier: MESH:C564030
